# attention deficit hyperactivity disorder

Organism: Xenopus tropicalis
Source: Alliance of Genome Resources disease annotations
Evidence codes: IEA electronic annotation

A specific developmental disorder that is characterized by co-existence of attentional problems and hyperactivity, with each behavior occurring infrequently alone and symptoms starting before seven years of age.

Associated genes (63):
- gnb5 (guanine nucleotide binding protein (G protein), beta 5): implicated via orthology, IEA based on GNB5 (Hsa)
- comt.2 (catechol-O-methyltransferase gene 2): implicated via orthology, IEA based on COMT (Hsa)
- drd4 (dopamine receptor D4): implicated via orthology, IEA based on DRD4 (Hsa) | marker via orthology, IEA based on DRD4 (Hsa), Drd4 (Rno)
- ptchd1 (patched domain containing 1): implicated via orthology, IEA based on Ptchd1 (Mmu)
- bace1 (beta-site APP-cleaving enzyme 1): implicated via orthology, IEA based on BACE1 (Hsa)
- brinp1 (bone morphogenetic protein/retinoic acid inducible neural-specific 1): implicated via orthology, IEA based on Brinp1 (Mmu)
- mthfr (methylenetetrahydrofolate reductase (NAD(P)H)): implicated via orthology, IEA based on MTHFR (Hsa)
- trappc9 (trafficking protein particle complex subunit 9): implicated via orthology, IEA based on brun (Dme)
- chrnb2 (cholinergic receptor nicotinic beta 2 subunit): implicated via orthology, IEA based on Chrnb2 (Mmu)
- mef2c (MADS box transcription enhancer factor 2, polypeptide C (myocyte enhancer factor 2C)): implicated via orthology, IEA based on Mef2 (Dme)
- baiap2 (BAI1-associated protein 2): implicated via orthology, IEA based on BAIAP2 (Hsa)
- hmgcr (3-hydroxy-3-methylglutaryl-CoA reductase): implicated via orthology, IEA based on HMGCR (Hsa)
- vegfb (vascular endothelial growth factor B): marker via orthology, IEA based on Vegfa (Rno)
- ust (uronyl-2-sulfotransferase): implicated via orthology, IEA based on UST (Hsa)
- vps4b (vacuolar protein sorting 4 homolog B): implicated via orthology, IEA based on Vps4 (Dme)
- htr1b (5-hydroxytryptamine (serotonin) receptor 1B, G protein-coupled): implicated via orthology, IEA based on HTR1B (Hsa)
- lgals3 (lectin, galactoside-binding, soluble, 3): marker via orthology, IEA based on Lgals3 (Rno)
- adgre1.2 (adhesion G protein-coupled receptor E1 gene 2): implicated via orthology, IEA based on Cirl (Dme)
- git1 (G protein-coupled receptor kinase interacting ArfGAP 1): implicated via orthology, IEA based on GIT1 (Hsa), Git1 (Mmu)
- adgrl1 (adhesion G protein-coupled receptor L1): implicated via orthology, IEA based on Cirl (Dme)
- thrb (thyroid hormone receptor, beta): implicated via orthology, IEA based on THRB (Hsa), Thrb (Mmu)
- fbxo25 (F-box protein 25): implicated via orthology, IEA based on CG11658 (Dme)
- bdnf (brain-derived neurotrophic factor): marker via orthology, IEA based on Bdnf (Rno)
- tph2 (tryptophan hydroxylase 2): implicated via orthology, IEA based on TPH2 (Hsa)
- LOC100488751 (mid1-interacting protein 1-B): implicated via orthology, IEA based on Thrsp (Mmu)
- grin3a (glutamate receptor, ionotropic, N-methyl-D-aspartate 3A): marker via orthology, IEA based on Grin3a (Rno)
- mef2d (myocyte enhancer factor 2D): implicated via orthology, IEA based on Mef2 (Dme)
- dbh (dopamine beta-hydroxylase (dopamine beta-monooxygenase)): implicated via orthology, IEA based on DBH (Hsa)
- cry1 (cryptochrome circadian regulator 1): implicated via orthology, IEA based on Cry1 (Mmu)
- atxn7 (ataxin 7): implicated via orthology, IEA based on Atxn7 (Mmu)
- dcdc2 (doublecortin domain containing 2): implicated via orthology, IEA based on DCDC2 (Hsa)
- snap25 (synaptosome associated protein 25kDa): implicated via orthology, IEA based on Snap25 (Mmu)
- cdk5r1 (cyclin-dependent kinase 5, regulatory subunit 1 (p35)): implicated via orthology, IEA based on Cdk5r1 (Mmu)
- vegfa (vascular endothelial growth factor A): marker via orthology, IEA based on Vegfa (Rno)
- LOC100135405 (uncharacterized LOC100135405): implicated via orthology, IEA based on COMT (Hsa)
- slc6a4 (solute carrier family 6 (neurotransmitter transporter), member 4): implicated via orthology, IEA based on SLC6A4 (Hsa)
- app (amyloid beta precursor protein): implicated via orthology, IEA based on APP (Hsa)
- tacr1 (tachykinin receptor 1): implicated via orthology, IEA based on Tacr1 (Mmu)
- grin2b (glutamate receptor, ionotropic, N-methyl D-aspartate 2B): marker via orthology, IEA based on Grin2b (Rno)
- dock3 (dedicator of cytokinesis 3): implicated via orthology, IEA based on DOCK3 (Hsa)
- csnk1d (casein kinase 1 delta): implicated via orthology, IEA based on Csnk1d (Mmu)
- ar (androgen receptor): implicated via orthology, IEA based on AR (Hsa)
- cdh2 (cadherin 2): implicated via orthology, IEA based on CDH2 (Hsa), Cdh2 (Mmu)
- adgrl4 (adhesion G protein-coupled receptor L4): implicated via orthology, IEA based on Cirl (Dme)
- adgre5 (adhesion G protein-coupled receptor E5): implicated via orthology, IEA based on Cirl (Dme)
- adgrl2 (adhesion G protein-coupled receptor L2): implicated via orthology, IEA based on Cirl (Dme)
- slc6a3 (solute carrier family 6 (neurotransmitter transporter), member 3): implicated via orthology, IEA based on DAT (Dme), SLC6A3 (Hsa), Slc6a3 (Mmu)
- vps4a (vacuolar protein sorting 4 homolog A): implicated via orthology, IEA based on Vps4 (Dme)
- per1 (period circadian regulator 1): implicated via orthology, IEA based on Per1 (Mmu), per1b (Dre)
- LOC101731041 (adhesion G protein-coupled receptor E2): implicated via orthology, IEA based on Cirl (Dme)
- fbxo32 (F-box protein 32): implicated via orthology, IEA based on CG11658 (Dme)
- thrsp (thyroid hormone responsive): implicated via orthology, IEA based on Thrsp (Mmu)
- nr3c1 (nuclear receptor subfamily 3 group C member 1): marker via orthology, IEA based on Nr3c1 (Rno)
- adra2a (adrenoceptor alpha 2A): implicated via orthology, IEA based on ADRA2A (Hsa)
- slc6a2 (solute carrier family 6 member 2): implicated via orthology, IEA based on DAT (Dme)
- drd5 (dopamine receptor D5): implicated via orthology, IEA based on DRD5 (Hsa)
- ntrk2 (neurotrophic receptor tyrosine kinase 2): marker via orthology, IEA based on Ntrk2 (Rno)
- mef2a (myocyte enhancer factor 2A): implicated via orthology, IEA based on Mef2 (Dme)
- foxp2 (forkhead box P2): implicated via orthology, IEA based on FOXP2 (Hsa)
- comt (catechol-O-methyltransferase): implicated via orthology, IEA based on COMT (Hsa)
- nf1 (neurofibromin 1): implicated via orthology, IEA based on Nf1 (Dme)
- acp1 (acid phosphatase 1): implicated via orthology, IEA based on ACP1 (Hsa)
- mmp9.2 (matrix metallopeptidase 9 gene 2): marker via orthology, IEA based on MMP9 (Hsa)

Identifier: DOID:1094
Synonyms: ADHD; attention deficit disorder; attention deficit disorders; attention deficit disorder with hyperactivity; attention deficit hyperactivity disorders; hyperactivity of childhood
Parent terms: is a Attention Deficit and Disruptive Behavior Disorders
